Organism: Bos taurus
Source: Gene Ontology annotations
Aspect: cellular component
Evidence codes: IBA biological aspect of ancestor; IEA electronic annotation; ISS sequence or structural similarity

Genes annotated directly (12):
- ARIH1: colocalizes with, ISS
- DEPDC5 (DEP domain containing 5, GATOR1 subcomplex subunit): colocalizes with, IEA
- KCTD13 (potassium channel tetramerization domain containing 13): part of, IBA; IEA; ISS
- KLHL12 (kelch like family member 12): part of, ISS; IBA
- KLHL13 (kelch like family member 13): part of, ISS; IBA; IEA
- KLHL15 (kelch like family member 15): colocalizes with, IEA | part of, IEA
- KLHL20 (kelch like family member 20): part of, ISS; IBA; IEA
- KLHL21 (kelch like family member 21): part of, IBA; IEA; ISS
- KLHL3 (kelch like family member 3): part of, ISS; IBA
- KLHL9 (kelch like family member 9): part of, IBA; IEA; ISS
- SPOP (speckle type BTB/POZ protein): part of, ISS; IEA
- ZSWIM8 (zinc finger SWIM-type containing 8): part of, ISS

Genes annotated directly: part of, IBA; IEA (7):
KLHL25, KLHL24, KLHL2, KLHL42, TNFAIP1, ENC1, KBTBD6

Genes annotated directly: part of, IBA (20):
- KLHL4 (kelch like family member 4)
- KLHL6 (kelch like family member 6)
- KLHL32 (kelch like family member 32)
- KLHL10 (kelch like family member 10)
- KLHL29 (kelch like family member 29)
- KLHL36 (kelch like family member 36)
- IVNS1ABP (influenza virus NS1A binding protein)
- KCTD2 (potassium channel tetramerization domain containing 2)
- KLHL38 (kelch like family member 38)
- LOC132343864 (elongin-B-like)
- KBTBD12 (kelch repeat and BTB domain containing 12)
- E1BJ20
- KLHL17 (kelch like family member 17)
- KLHL23 (kelch like family member 23)
- KLHL11 (kelch like family member 11)
- KLHL27 (kelch like family member 27)
- G3MXN8
- KCTD5 (potassium channel tetramerization domain containing 5)
- CCIN (calicin)
- KLHL30 (kelch like family member 30)

Genes annotated directly: part of, IEA (12):
ARMC5, BBS5, CUL3, GLMN, KBTBD13, KBTBD8, KCTD17, KLHL22, KLHL7, KLHL8, PEF1, SPOPL

GO term: Cul3-RING ubiquitin ligase complex
A ubiquitin ligase complex in which a cullin from the Cul3 subfamily and a RING domain protein form the catalytic core; substrate specificity is conferred by a BTB-domain-containing protein.
Identifier: GO:0031463
Synonyms: BC3B complex; BCR3 complex; CDL3 complex; CRL3 complex; cullin-RING ligase 3
Parent terms: is a cullin-RING ubiquitin ligase complex
